Organism: Homo sapiens
Source: Enrichr library Azimuth Cell Types 2021
Set type: marker genes of a cell type
Resource: https://azimuth.hubmapconsortium.org/

Genes (10):
- C16orf89 (chromosome 16 open reading frame 89)
- CEACAM6 (CEA cell adhesion molecule 6)
- CTSE (cathepsin E)
- CYB5A (cytochrome b5 type A)
- DSTN (destrin, actin depolymerizing factor)
- ELAPOR1 (endosome-lysosome associated apoptosis and autophagy regulator 1)
- PIGR (polymeric immunoglobulin receptor)
- SCGB3A2 (secretoglobin family 3A member 2)
- SFTPB (surfactant protein B)
- WFDC2 (WAP four-disulfide core domain 2)

Gene list: Club CL0000158
